Relations of Homo sapiens CCAR1 in curated interaction databases, through Pathway Commons

CCAR1 interacts with AATF (BioGRID) [PMID 31363146]; ACTR1A (BioGRID) [PMID 26344197]; ACTR1B (BioGRID) [PMID 26344197]; ALG13 (BioGRID) [PMID 29395067]; ANLN (BioGRID) [PMID 31586073]; APEX1 (BioGRID) [PMID 34079125]; AR (BioGRID) [PMID 35785414]; ARFIP2 (BioGRID) [PMID 35271311]; ATF1 (BioGRID) [PMID 29884807, 35271311]; ATG16L1 (BioGRID) [PMID 30196744]; BARD1 (BioGRID) [PMID 22990118]; BIRC3 (BioGRID) [PMID 30948266]; BRD4 (BioGRID) [PMID 32416067]; BUD23 (BioGRID) [PMID 35271311]; C5orf22 (BioGRID) [PMID 35831314]; CAND1 (BioGRID) [PMID 26344197]; CCNB1 (BioGRID) [PMID 27030811]; CCNF (BioGRID) [PMID 36114006]; CCP110 (IntAct) [PMID 35709258]; CDC37 (BioGRID) [PMID 35831314]; CELF1 (BioGRID) [PMID 29395067]; CFH (BioGRID) [PMID 34943047]; CHD3 (BioGRID) [PMID 28977666]; CHD4 (BioGRID) [PMID 28977666]; CHERP (IntAct/BioGRID) [PMID 22365833].
CCAR1 interacts with CIAO1 (BioGRID) [PMID 37689310]; CIC (BioGRID) [PMID 29844126]; CIP2A (IntAct/BioGRID) [PMID 30021884]; CLU (BioGRID) [PMID 35271311]; COMMD1 (BioGRID) [PMID 35271311]; COMMD6 (BioGRID) [PMID 35271311]; CPSF6 (BioGRID) [PMID 35271311]; CTBP1 (IntAct) [PMID 31041561]; DCTN1 (BioGRID) [PMID 26344197]; DCTN2 (BioGRID) [PMID 26344197]; DDB1 (BioGRID) [PMID 35271311]; DDX46 (BioGRID) [PMID 35831314]; DIABLO (BioGRID) [PMID 35831314]; DNAAF6 (IntAct/BioGRID) [PMID 25416956]; DOT1L (BioGRID) [PMID 35850772]; DTX2 (BioGRID) [PMID 35198878]; DYNC1I2 (BioGRID) [PMID 26344197]; E2F4 (BioGRID) [PMID 35253629]; EEF1D (IntAct) [PMID 20195357]; EIF4G3 (BioGRID) [PMID 35831314]; ELAVL1 (BioGRID) [PMID 29395067]; EMC2 (IntAct/BioGRID) [PMID 26496610]; ESR1 (IntAct/BioGRID) [PMID 31527615]; ESR2 (IntAct) [PMID 21182203]; EXOSC10 (BioGRID) [PMID 35831314].
CCAR1 interacts with EXOSC7 (BioGRID) [PMID 35831314]; EZH2 (BioGRID) [PMID 27634302]; FANCD2 (BioGRID) [PMID 31180492]; FHL2 (BioGRID) [PMID 33961781]; FHL3 (IntAct/BioGRID) [PMID 26186194, 28514442, 33961781]; FUBP3 (BioGRID) [PMID 29395067]; FUS (BioGRID) [PMID 29884807, 35271311]; FYCO1 (IntAct/BioGRID) [PMID 20562859]; GATA1 (IntAct/BioGRID) [PMID 35140242]; GATA3 (IntAct/BioGRID) [PMID 35140242]; GLDC (BioGRID) [PMID 34244482]; GOLGA2 (IntAct/BioGRID) [PMID 25416956, 32296183]; GRPEL1 (BioGRID) [PMID 26186194]; H2AZ2 (BioGRID) [PMID 35831314]; H3C1 (BioGRID) [PMID 26527279]; H3C10 (BioGRID) [PMID 26527279]; H3C11 (BioGRID) [PMID 26527279]; H3C12 (BioGRID) [PMID 26527279]; H3C2 (BioGRID) [PMID 26527279]; H3C3 (BioGRID) [PMID 26527279]; H3C4 (BioGRID) [PMID 26527279]; H3C6 (BioGRID) [PMID 26527279]; H3C7 (BioGRID) [PMID 26527279]; H3C8 (BioGRID) [PMID 26527279]; H4C1 (BioGRID) [PMID 30804502].
CCAR1 interacts with H4C11 (BioGRID) [PMID 30804502]; H4C12 (BioGRID) [PMID 30804502]; H4C13 (BioGRID) [PMID 30804502]; H4C14 (BioGRID) [PMID 30804502]; H4C15 (BioGRID) [PMID 30804502]; H4C16 (BioGRID) [PMID 30804502]; H4C2 (BioGRID) [PMID 30804502]; H4C3 (BioGRID) [PMID 30804502]; H4C4 (BioGRID) [PMID 30804502]; H4C5 (BioGRID) [PMID 30804502]; H4C6 (BioGRID) [PMID 30804502]; H4C8 (BioGRID) [PMID 30804502]; H4C9 (BioGRID) [PMID 30804502]; HMGB1 (IntAct/BioGRID) [PMID 29721183]; HNRNPA1 (BioGRID) [PMID 34079125]; HNRNPK (IntAct/BioGRID) [PMID 22365833]; HNRNPL (BioGRID) [PMID 28611215]; HSP90AA1 (BioGRID) [PMID 35831314]; HSP90AB1 (BioGRID) [PMID 35831314]; HSPA4L (BioGRID) [PMID 35271311]; HSPA8 (BioGRID) [PMID 32687490]; HUNK (IntAct) [PMID 35914814]; IKBKG (IntAct/DIP/BioGRID) [PMID 14743216, 28514442]; KDM4D (IntAct/BioGRID) [PMID 24981860]; KIF23 (BioGRID) [PMID 31586073].
CCAR1 interacts with KIF4A (BioGRID) [PMID 35831314]; KPNA1 (BioGRID) [PMID 33961781]; KPNA4 (BioGRID) [PMID 35271311]; LATS1 (BioGRID) [PMID 35941108]; LIMA1 (BioGRID) [PMID 35831314]; LIN28A (IntAct) [PMID 34816099]; LRRK2 (IntAct) [PMID 31046837]; LYN (IntAct/BioGRID) [PMID 31980649]; MARCKSL1 (BioGRID) [PMID 35271311]; MDM2 (BioGRID) [PMID 18382127]; MED10 (IntAct) [PMID 15175163]; MED4 (IntAct/BioGRID) [PMID 25281560]; MEPCE (BioGRID) [PMID 29845934]; MIR106B (BioGRID) [PMID 28431233]; MIRLET7G (BioGRID) [PMID 28431233]; MMGT1 (IntAct/BioGRID) [PMID 26496610]; MTUS2 (IntAct/BioGRID) [PMID 32296183]; MVB12A (BioGRID) [PMID 35271311]; MYC (BioGRID) [PMID 29467282, 35013218, 36424410]; MYO1C (IntAct/BioGRID) [PMID 26496610]; NCBP2 (IntAct) [PMID 32960270]; NCBP3 (IntAct) [PMID 32960270]; NFKBIB (BioGRID) [PMID 35831314]; NR2C2 (BioGRID) [PMID 30463901]; NTRK1 (BioGRID) [PMID 25921289].
CCAR1 interacts with PCGF1 (BioGRID) [PMID 26687479]; PCNA (BioGRID) [PMID 26344197]; PLEKHA4 (BioGRID) [PMID 31091453]; PRIM1 (BioGRID) [PMID 26344197]; PRKCB (IntAct/BioGRID) [PMID 31980649]; PRKN (BioGRID) [PMID 35256949, 35509820]; PSMD4 (BioGRID) [PMID 26344197]; QPRT (BioGRID) [PMID 26186194]; RAD18 (BioGRID) [PMID 31076518]; RAF1 (BioGRID) [PMID 36244648]; RBM10 (IntAct/BioGRID) [PMID 22365833, 35271311]; RBM17 (BioGRID) [PMID 35271311]; RBM39 (BioGRID) [PMID 35271311]; RBM5 (BioGRID) [PMID 33961781]; RCN1 (BioGRID) [PMID 26344197]; RNF113A (IntAct/BioGRID) [PMID 22365833]; SAFB2 (BioGRID) [PMID 26344197]; SCAPER (IntAct/BioGRID) [PMID 30021884]; SF3A1 (BioGRID) [PMID 35271311]; SF3A2 (IntAct/BioGRID) [PMID 17332742]; SF3B1 (BioGRID) [PMID 35271311]; SF3B3 (BioGRID) [PMID 26344197]; SFRP2 (IntAct/BioGRID) [PMID 30021884]; SFSWAP (BioGRID) [PMID 35831314]; SIRT7 (BioGRID) [PMID 22586326].
CCAR1 interacts with SLFN11 (BioGRID) [PMID 33536335]; SMG7 (BioGRID) [PMID 29395067]; SMURF1 (BioGRID) [PMID 23184937]; SMURF2 (IntAct) [PMID 18157088]; SNRNP40 (BioGRID) [PMID 37689310]; SNRNP70 (BioGRID) [PMID 29802200]; SNRPA (BioGRID) [PMID 35271311]; SNRPB (BioGRID) [PMID 35271311]; SNRPB2 (BioGRID) [PMID 35271311]; SNRPE (BioGRID) [PMID 35271311]; SP7 (IntAct/BioGRID) [PMID 35140242]; SPDL1 (BioGRID) [PMID 30258100]; SRPK2 (IntAct/BioGRID) [PMID 32707033]; SSRP1 (BioGRID) [PMID 35271311]; SSX2IP (IntAct/BioGRID) [PMID 26638075]; STAU1 (BioGRID) [PMID 30948266, 36232890]; STIP1 (BioGRID) [PMID 33239621]; SYNGAP1 (BioGRID) [PMID 33961781]; SZRD1 (IntAct/BioGRID) [PMID 30021884]; TAF15 (BioGRID) [PMID 29884807]; TBC1D5 (IntAct/BioGRID) [PMID 30021884]; TBX5 (BioGRID) [PMID 35182466]; TBXT (IntAct/BioGRID) [PMID 35140242]; TERF2IP (BioGRID) [PMID 34079125]; TIPARP (BioGRID) [PMID 35439318].
CCAR1 interacts with TLE3 (BioGRID) [PMID 37689310]; TNKS1BP1 (BioGRID) [PMID 26344197]; TOLLIP (BioGRID) [PMID 33545068]; TOP1 (BioGRID) [PMID 35271311]; TP53 (BioGRID) [PMID 18382127, 32807901]; TPM2 (BioGRID) [PMID 26344197]; TRIM28 (BioGRID) [PMID 29955894]; TRIM55 (IntAct) [PMID 18157088]; TRIM63 (IntAct) [PMID 18157088]; TRIM67 (BioGRID) [PMID 36215168]; TXLNA (BioGRID) [PMID 35831314]; U2AF2 (IntAct/BioGRID) [PMID 22365833, 26641092, 35271311]; UBL4A (BioGRID) [PMID 23246001]; USP7 (BioGRID) [PMID 36243803]; VCAM1 (IntAct) [PMID 22623428]; VIRMA (BioGRID) [PMID 29507755]; WASF2 (BioGRID) [PMID 35831314]; WRAP73 (BioGRID) [PMID 26186194]; WWTR1 (IntAct) [PMID 20594350]; XRCC3 (IntAct/BioGRID) [PMID 26496610]; YWHAQ (BioGRID) [PMID 12816952]; ZNF263 (BioGRID) [PMID 32051553]; ZNF598 (BioGRID) [PMID 28685749]; ZRANB1 (BioGRID) [PMID 33853758, 35944360]; ZYX (IntAct/BioGRID) [PMID 28514442, 33961781, 35271311].
CCAR1 is in a complex with ATG16L1 (CORUM) [PMID 14743216]; CDC37 (CORUM) [PMID 14743216]; CHUK (CORUM) [PMID 14743216]; HSP90AA1 (CORUM) [PMID 14743216]; HSP90AB1 (CORUM) [PMID 14743216]; IKBKG (CORUM) [PMID 14743216]; NFKBIB (CORUM) [PMID 14743216]; TBK1 (CORUM) [PMID 14743216]; TXLNA (CORUM) [PMID 14743216].